# nasopharyngitis

Organism: Xenopus tropicalis
Source: Alliance of Genome Resources disease annotations
Evidence codes: IEA electronic annotation

A nasopharyngeal disease which involves inflammation of the nasal passages and upper part of the pharynx.

Associated genes (1):
- ptch1 (patched 1): marker via orthology, IEA based on PTCH1 (Hsa)

Identifier: DOID:10460
Synonyms: chronic nasopharyngitis; nasopharyngitides
Parent terms: is a pharyngitis; is a nasopharyngeal disease
